microRNA set: NDUFAF3
Species: Homo sapiens
Database: miEAA, NPInter precursor

microRNAs (1):
- hsa-mir-98
